# abnormal hepatocyte mitochondrial morphology

Organism: Mus musculus
Source: Mouse Genome Informatics, Mammalian Phenotype annotations of single-gene genotypes

any structural anomaly of the semiautonomous, self replicating organelles in the hepatocytes

Genes whose perturbation gives this phenotype (20):
- Abcg2 (ATP binding cassette subfamily G member 2 (Junior blood group)): Abcg2<tm1.1Ssf>/Abcg2<tm1.1Ssf> PMID:23954234
- Acad8 (acyl-Coenzyme A dehydrogenase family, member 8): Acad8<m1Ytc>/Acad8<m1Ytc> PMID:21659959
- Bcs1l (BCS1 homolog, ubiquinol-cytochrome c reductase complex chaperone): Bcs1l<tm1.1Levp>/Bcs1l<tm1.1Levp> PMID:28424480
- Bpnt1 (3'(2'), 5'-bisphosphate nucleotidase 1): Bpnt1<tm1Yrk>/Bpnt1<tm1Yrk> PMID:23479625
- Cluh (clustered mitochondria homolog): Cluh<tm1.2Eir>/Cluh<tm1.2Eir> PMID:28188211
- Fah (fumarylacetoacetate hydrolase): Fah<tm1Mgo>/Fah<tm1Mgo> PMID:7545495
- Gfer (growth factor, augmenter of liver regeneration): Gfer<tm1(KOMP)Mbp>/Gfer<+> PMID:25977511
- Ghitm (growth hormone inducible transmembrane protein): Ghitm<em1Ltk>/Ghitm<em1Ltk> PMID:35715207
- Gstz1 (glutathione transferase zeta 1 (maleylacetoacetate isomerase)): Gstz1<tm1Pgb>/Gstz1<tm1Pgb> PMID:15277241
- Hadha (hydroxyacyl-CoA dehydrogenase trifunctional multienzyme complex subunit alpha): Hadha<tm1Jib>/Hadha<+> PMID:15887119; Hadha<tm1Jib>/Hadha<tm1Jib> PMID:11390422
- Hint2 (histidine triad nucleotide binding protein 2): Hint2<tm1.1Geno>/Hint2<tm1.1Geno> PMID:22961760
- Hmgcl (3-hydroxy-3-methylglutaryl-Coenzyme A lyase): Hmgcl<tm1Gam>/Hmgcl<tm1Gam> PMID:9817922
- Iqgap2 (IQ motif containing GTPase activating protein 2): Iqgap2<tm1Vs>/Iqgap2<tm1Vs> PMID:18180285
- Mmut (methylmalonyl-Coenzyme A mutase): Mmut<tm1Cpv>/Mmut<tm1Cpv> PMID:19088183
- Pex11a (peroxisomal biogenesis factor 11 alpha): Pex11a<tm1Sjg>/Pex11a<tm1Sjg> PMID:12417726
- Pptc7 (PTC7 protein phosphatase homolog): Pptc7<em1Pagd>/Pptc7<em1Pagd> PMID:31324765; Pptc7<em2Pagd>/Pptc7<em2Pagd> PMID:31324765
- Ptcd1 (pentatricopeptide repeat domain 1): Ptcd1<tm1(KOMP)Vlcg>/Ptcd1<+> PMID:28835921
- Rgn (regucalcin): Rgn<tm1Aish>/Y PMID:14975739
- Slc13a5 (solute carrier family 13 (sodium-dependent citrate transporter), member 5): Slc13a5<tm1.2Helf>/Slc13a5<tm1.2Helf> PMID:21803289
- Them4 (thioesterase superfamily member 4): Them4<tm1Hem>/Them4<tm1Hem> PMID:19421406

Further genes annotated to more specific terms (6):
- Dguok (deoxyguanosine kinase)
- Mpv17 (MpV17 mitochondrial inner membrane protein)
- Pdss2 (prenyl (solanesyl) diphosphate synthase, subunit 2)
- Serac1 (serine active site containing 1)
- Sesn2 (sestrin 2)
- Sucla2 (succinate-Coenzyme A ligase, ADP-forming, beta subunit)

Identifier: MP:0014341
Synonyms: abnormal hepatocyte mitochondria morphology; abnormal hepatocyte mitochondrion morphology
Parent terms: is a abnormal hepatocyte morphology; is a abnormal mitochondrial morphology
Child terms with annotated genes: decreased hepatocyte mitochondrial DNA content (7)
